Organism: Homo sapiens
Source: ChEA3 tissue library, heart
Content: genes co-expressed with the factor in samples of this tissue

Co-expressed genes (300):
BRD8, POGK, SETDB1, ACIN1, MEX3C, NONO, EEF1G, PIP4K2B, HNRNPR, DDX42, ZBED4, MSL1, TTI1, XPO7, HNRNPK, BLMH, ZNF334, TTC17, XRN2, UBTD2, LPIN2, ASXL1, LDAH, EIF3L, SMC3,
SNRNP200, CPSF6, TP53BP1, RPL6, KIAA0753, XRCC5, CHD8, RBM15B, SF3A3, SUDS3, USP22, BUD13, MBTD1, RRP1B, ZNF146, ZIK1, MKS1, NFYA, CKAP5, PPP4R3A, RBM12, ACTL6A, CRKL, TCF20, ERCC3,
CDC23, HDGF, SEPTIN8, VHL, WDR48, ZFYVE9, ZSCAN29, ZNF496, NINL, IST1, THAP12, RBM23, CPSF7, KDM1A, SRSF6, CHD1L, WDR19, SMARCAD1, ZSCAN9, MSH6, RPL10A, E2F3, PPP4R1, RNF4, TMEM185A,
PDCD11, HS2ST1, CBX1, DDX50, NFRKB, SFPQ, BAZ1B, GDI2, SS18, JADE3, NUP205, ZNF266, IPO9, TNKS2, ZBTB34, HNRNPC, HMGN1, DDX31, NUDT21, GEMIN4, IREB2, LGR4, RTL5, NSMCE3, SLC37A3,
SIN3A, CCT2, DHX8, HAUS1, KHDRBS1, EML4, ZFP62, NUP50, ZSCAN12, BCL9, ZNF664, TDG, JPT2, ZSCAN21, ZW10, C4orf46, POLR2D, DLG5, ARL6IP1, CRACD, CCDC14, TOMM20, TNPO2, PHF13, SMARCD1,
CSTF1, PLCG1, ZMYM3, RYK, PLPP6, PGBD1, CTNND1, S100PBP, DCAF7, TOPBP1, TCF12, ZBTB5, MTA2, CMTM4, MIS12, FANCI, SNX5, PAQR8, CCAR2, ZNF286A, RTL10, NUP188, PCNA, MAPK8, CLK2,
FUBP1, KCTD3, OXSR1, ZNF318, PASK, RCOR1, CCNJ, CAMSAP1, VIPAS39, POLR3C, MACROH2A2, SACM1L, SF3B1, RNF216P1, ATXN7L3, MTNAP1, POLE, ARHGAP19, POLG2, DHX9, SPIN1, GTF2H3, EIF3E, PPP1R8, WTAP,
EFTUD2, OTUD3, ZNF48, RPL12, USP7, RPS18, KCTD15, WDR75, WDCP, HEATR6, ZNF329, ZNF207, ACACA, SSRP1, TP53BP2, SPIN3, ZSCAN25, CAPRIN1, RTCB, MED1, RBBP4, MGME1, LTA4H, CCDC77, NDC1,
MOV10, VPS33B, TNKS, RBFOX2, SCML2, IGSF3, ZNF627, DBF4, DHX40, NUP85, ASH2L, DDX11, MSH2, CHAMP1, BRD7, NUP153, SLC35E2B, E2F5, NUP62, AMBRA1, SFXN1, TTLL4, FAM171A1, ZKSCAN4, CNOT9,
ARHGAP32, ATAT1, LUC7L, YEATS2, RALGPS2, MAP3K7, ZNF618, ERGIC3, NUP160, NPM1, TSPYL3, ZNF195, LMNB1, LSM14A, HNRNPDL, RPS24, GXYLT1, GMPS, AMER1, ZMYND8, ZNF623, ZNF317, IMPDH2, THOC1, PLK4,
ALDH7A1, HDAC6, SSBP3, ZNF84, YTHDC1, CYTH2, FBXO10, EZH2, DDX55, NEO1, POLDIP3, PATZ1, ZNF616, LARS1, SLC25A13, RBBP9, N4BP1, EXOSC2, SRC, RPS12, WDR27, MED12, XPO1, CDK14, CDK5RAP3,
PABPC1L, CDC7, ZNF473, RNF34, HPS4, RFWD3, HNRNPUL1, ARMCX2, PRPF8, PPIL3, TIGD2, HNRNPA1, RBBP8, KPNB1, CPSF3, CTCF, EWSR1, DNMT3A, DNAAF2, ZBTB24, XRCC6, OSBPL9, EXOSC10, CHEK1, NSD3

Transcription factor: ZNF740 (zinc finger protein 740)
